increased interleukin-9 secretion
Mus musculus, Mouse Genome Informatics, Mammalian Phenotype annotations of single-gene genotypes

increase in the production or release of a multifunctional cytokine secreted by primarily by activated TH2 cells that may play a role as a regulator of allergic inflammation, and has been shown to enhance the growth and differentiation of mast cells, and can act on a variety of other immune cells

Identifier: MP:0008711
Synonyms: increased IL-9 secretion; increased IL9 secretion; increased P40 T-Cell Growth Factor secretion; increased T-Cell Growth Factor P40 secretion
Parent terms: is a abnormal interleukin-9 secretion

Genes whose perturbation gives this phenotype (3):
- Fbn1 (fibrillin 1): Fbn1<tm2.1Hcd>/Fbn1<+> PMID:24107997; Fbn1<tm3.1Hcd>/Fbn1<+> PMID:24107997
- Mefv (Mediterranean fever): Mefv<tm5.1(MEFV)Chae>/Mefv<tm5.1(MEFV)Chae> PMID:21600797
- Cish (cytokine inducible SH2-containing protein): Cish<tm1.2Cdon>/Cish<tm1.2Cdon> PMID:23727894
